Organism: Homo sapiens
Source: Harmonizome dataset DGIdb Drug Targets 2026
Set type: drug
Association: protein-drug associations by data aggregation and curation
Measurement: association by data aggregation

Genes (18):
XPA, DEFB4A, FKBP4, PPIA, IL1A, SPP1, CCL17, CDKN1B, DHODH, PTPRC, CP, MMP1, CDKN1A, APOE, MMP2, FCGR3A, MAPK3, CYP3A4

Gene set: IMMUNOSUPPRESSANT
Link: https://dgidb.org/results?searchType=drug&searchTerms=IMMUNOSUPPRESSANT
